# TG(14:1(9Z)/22:4(7Z,10Z,13Z,16Z)/22:5(7Z,10Z,13Z,16Z,19Z))

Organism: Homo sapiens
Source: Harmonizome dataset HMDB Metabolites of Enzymes
Set type: metabolite
Association: protein-metabolite associations by manual literature curation
Measurement: association by literature curation

Genes (34):
APOA1 APOA4 APOA5 APOB APOC3 APOE CD36 CEL CES1 CETP CPT1A CPT1B CPT2 DGAT1 DGAT2 LIPA LIPC LIPE LIPF LIPG LPL MGLL MOGAT1 MOGAT2 MOGAT3
MTTP P4HB PLB1 PNLIP PNLIPRP1 PNLIPRP2 PNPLA3 PNPLA4 SLC27A1

Link: http://www.hmdb.ca/metabolites/HMDB48227
